Organism: Homo sapiens
Source: Enrichr library lncHUB lncRNA Co-Expression
Set type: genes whose expression correlates most with the named gene across public RNA-seq samples
Resource: https://amp.pharm.mssm.edu/lnchub/

Genes (100):
ACTA2 ACTN1 ALDH1B1 ANGPTL1 ASB2 BAG2 C1QTNF2 C8orf88 CACNA1C CALD1 CASQ2 CDIN1 CFL2 CNN1 COL6A1 COL6A2 CSRP1 DACT3 EMILIN1 EOGT FAM180A FBXL13 FBXL22 FBXO32 FGF7
FHL3 FILIP1L FLNA GID4 GIPC3 GPR21 HMCN2 IL17B ILK IRAG1 ITGA7 ITGA8 JPH2 KANK2 KCNMB1 LMOD1 LSM11 MAP3K20 MAPK7 MICAL1 MSRB3 MYH11 MYL9 MYLK MYOCD
NDE1 NEURL1B NEXN NIBAN1 NTF3 OR10A7 OR8D2 PALLD PCSK7 PDLIM3 PDLIM7 PGM5 PLN PLXNA4 POPDC2 PPDPFL PPP1R12A PPP1R12B PPP1R14A RAB23 RAB9B RAP1A RASL12 RPE65 SBSPON
SEL1L2 SELENOM SERTM2 SGCA SH3BGR SLMAP SMIM10 SMTN SPEG SUSD5 SYNPO2 TAGLN TCF23 TGFB1I1 TIPE3 TMEM47 TPM1 TPM2 TRPC4 TSHB TSPAN2 TXNDC8 VCL WDR1 ZNF367

Gene list: LINC01592
